Organism: Drosophila melanogaster
Source: Alliance of Genome Resources disease annotations
Evidence codes: IEA electronic annotation

Associated genes (1):
- atl (atlastin): implicated via orthology, IEA based on ATL1 (Hsa)

Disease: hereditary sensory neuropathy type 1D
A hereditary sensory and autonomic neuropathy type 1 characterized by adult onset of a distal axonal sensory neuropathy affecting all modalities, often associated with distal ulceration and amputation as well as hyporeflexia, although some patients may show features suggesting upper neuron involvement that has material basis in heterozygous mutation in the ATL1 gene on chromosome 14q.
Identifier: DOID:0070156
Synonyms: hereditary sensory and autonomic neuropathy type 1D; hereditary sensory and autonomic neuropathy type ID; hereditary sensory neuropathy type ID; HSAN1D; HSN1D
Parent terms: is a hereditary sensory and autonomic neuropathy type 1
